Organism: Drosophila melanogaster
Source: FlyBase gene groups

Members (26):
CG17029, CG42271, PTPMT1, CG9391, FIG4, Mtmr6, Synj, CG6805, CG17028, 5PtaseI, mtm, EDTP, sp3, Mipp2, CG9784, Pten, CG17026, INPP5E, CG17027, Mipp1, CG3632, Ocrl, CG6707, CG9389, Ipp,
Sac1

Gene group: Phosphatidylinositol phosphate and inositol phosphate phosphatases (PI-IPP)
Identifier: FBgg0000255
Parent terms: subgroup of Phosphatases (PHOSASE)
